Organism: Homo sapiens
Source: Harmonizome dataset PFOCR Pathway Figure Associations 2024
Set type: pathway
Association: protein-pathway associations extracted from figures in published literature
Measurement: association by literature curation

Genes (7):
BAX, FOXO1, PDK1, PTEN, RHEB, TSC1, TSC2

Gene set: PMC10886007__F5
PI3K/Akt/mTOR signaling pathway (Pathway Figure Optical Character Recognition, )
Study: PMC10886007
Link: https://pfocr.wikipathways.org/figures/PMC10886007__F5.html
